Organism: Homo sapiens
Source: Human Phenotype Ontology gene annotations

Genes with this phenotype in their diseases (10):
- CNOT1 (CCR4-NOT transcription complex subunit 1): Pancreatic agenesis-holoprosencephaly syndrome (ORPHA:556955, occasional)
- FGFR1 (fibroblast growth factor receptor 1): Hartsfield-Bixler-Demyer syndrome (OMIM:615465, 2/7)
- FILIP1 (filamin A interacting protein 1): neuromuscular disorder, congenital, with dysmorphic facies (OMIM:620775, 1/5)
- PTCH1 (patched 1): holoprosencephaly 7 (OMIM:610828)
- SEC31A (SEC31 homolog A, COPII component): neurodevelopmental disorder with spastic quadriplegia, optic atrophy, seizures, and structural brain anomalies (OMIM:618651, 2/2)
- SIX3 (SIX homeobox 3): holoprosencephaly 2 (OMIM:157170, 1/4)
- SMC1A (structural maintenance of chromosomes 1A): developmental and epileptic encephalopathy, 85, with or without midline brain defects (OMIM:301044, 1/10)
- STAG2 (STAG2 cohesin complex component): Holoprosencephaly 13, X-linked (OMIM:301043, 2/12)
- TGIF1 (TGFB induced factor homeobox 1): holoprosencephaly 4 (OMIM:142946, 1/2)
- ZIC2 (Zic family zinc finger 2): holoprosencephaly 5 (OMIM:609637, 1/1)

Phenotype: Semilobar holoprosencephaly
A type of holoprosencephaly in which the left and right frontal and parietal lobes are fused and the interhemispheric fissure is only present posteriorly.
Identifier: HP:0002507
Parent terms: is a Holoprosencephaly
